Organism: Homo sapiens
Source: ChEA3, ReMap ChIP-seq library
Content: genes near the strongest ChIP-seq peaks of the factor, merged over experiments

Putative targets (1446):
RNU6-26P, MIR4797, DCBLD2, MIR29B1, MIR29A, DLG1-AS1, DLG1, RNU6-1263P, THBS1, MIR222HG, MIR222, MIR221, DHRS3, ANXA1, ANXA2, TPM1-AS, KRT7-AS, DIO2-AS1, KRT7, TPM1, KRT86, MIR6730, LINC00973, MIR614, CCND1,
LINC00513, GPRC5A, SLC2A1-DT, SLC2A1, MIR612, SERPINE1, ANKRD1, LIF, LIF-AS1, RNU6-740P, MIR125B1, HMGA2, GPRC5D-AS1, VIM-AS1, MIR30C2, RNU6ATAC18P, VIM, PLAU, COX20, C10orf55, TM4SF1-AS1, TM4SF1, CBX3, MIR30A, HNRNPA2B1,
PCAT1, BLID, LRATD2, MT-ND4, MT-ND4L, MT-TR, MT-TH, MT-TS2, MT-TL2, MT-ND5, MT-ND3, MT-TG, MT-CO3, MT-ATP6, MT-ATP8, MT-TK, PDLIM5, MT-CO2, MT-TD, MT-TS1, MT-ND6, MT-TE, MT-CYB, MT-CO1, MT-TY,
MT-TC, MT-TN, MT-TA, MT-TW, MT-TT, MT-ND2, MT-TM, MT-TQ, MT-TI, MT-TP, MELTF, MT-ND1, MT-TL1, NEAT1, MIR31, MT-RNR2, MT-TV, MT-RNR1, MT-TF, LINC01465, MIRLET7I, F3, ARRDC3-AS1, MIR548AD, RNU6-1117P,
ZFP36L1, SPRY2, HIF1A-AS2, AP1S1, LINC00592, LINC02874, SNORA73B, SNORA73A, MIR21, ARRDC3, HNRNPU, TENT5A, LTO1, PPP1R1C, SNHG3, RCC1, MYC, MIRLET7A2, GADD45A, MIR100, ZNF608, CASC11, LINC01985, DUSP6, RNU6-450P,
CASC19, OSM, SNORA25, SNORA32, PHLDA1, SNORD6, LINC00472, RASSF9, MIR4653, SNORA1, RN7SKP143, RNU6-998P, MAB21L1, GAS5-AS1, SNORA8, RNU4-50P, F2R, SNORD5, TM4SF18, SNORA18, MIR1304, PSMA3, AADACL4, CCNH, SNORA40,
ZBTB37, SNAPC1, RN7SL418P, SNORD12, MAT2A, NALF1-IT1, SNORD12B, LINC00641, GAS5, MIR214, SLC38A2, SEMA3C, H4C5, MIR199A2, DNM3OS, KRT15, RNU6-503P, PTPRB, KRT19, TRDMT1, SCARNA9, SNORD12C, RNU6-341P, LINC01303, RN7SKP150,
ZNFX1, H2BC7, ZFAS1, RASSF8-AS1, H2AC7, MIR204, DLGAP1-AS2, MIR2682, STAC, RASSF8, MIR137, PDGFC, H3C4, MIR137HG, TMEM244, LINC01080, H3C3, SNORA31, H1-2, H2BC3, DKK1, PRKG1-AS1, BKGD, H2BC8, MALSU1,
H2AC8, IGFBP7-AS1, COL8A1, STRADB, IGFBP7, MIR6510, ITGB8, PDZD8, PPFIA2-AS1, RNF217-AS1, RNF217, MIR4463, IFNE, ERCC5, LINC00290, RN7SL151P, ARHGAP35, LINC01818, CCDC26, AMIGO2, LINC02869, ADAMTSL1, PCED1B, IRF2BP2, KRT8,
HIF1A-AS1, VGF, TOR3A, TMEM14EP, LIPF, H2AC4, RGS4, IRS2, TPT1-AS1, LINC02410, TPT1, HIF1A, RNA5SP205, EEF1A1, MIR4276, H3C2, RNU6-727P, HEXB, FUBP1, C6orf141, DNAJB4, KRT18, GIPC2, H4C4, MIR4776-1,
H3C6, ENC1, SHROOM3, LINC01910, RNU6-1226P, DLGAP1-AS1, ARL14, RDUR, LINC02552, VEGFC, HNRNPC, FTL, MIR297, RN7SL734P, CXCL6, MIR561, CD44-AS1, PSMA3-AS1, ARMH4, ANKMY2, BZW2, H4C2, MIR335, MYL6, SNORD14E,
RNU6-247P, DIO2, ARID4A, DCUN1D3, SNORD14D, ERI2, MAB21L2, ELK3, SNORD14C, AHR, TGFB2-OT1, LYRM1, NTN4, CYP24A1, RN7SL706P, BABAM2, RN7SL163P, LINC01392, C10orf67, LINC01243, RNU6-560P, CXADR, ZFHX4-AS1, ASPM, LINC02542,
LINC02017, H1-3, NID2, LINC02015, RBKS, SLC7A11-AS1, NALF1, PHLDB2, MIR583, RNU7-195P, RNU6ATAC27P, RPL22L1, CXCL8, LINC00886, KCTD4, MIR4444-1, LINC02258, RN7SKP198, RN7SL15P, DDX60L, HNRNPA3, SLC16A12-AS1, LINC00370, SNORD72, EPYC,
RNU6-401P, SLC7A11, FAM13C, TNFSF18, HSPA8, TGFBR2, GULP1, DPP4, MESTIT1, LINC01799, PF4V1, RNA5SP113, TSC22D2, MIR1208, ZFHX4, RNY4P34, DDX47, LINC00615, ST7-AS2, RNU6-157P, BIVM, POGLUT2, RNU6-838P, H2AC16, LINC02240,
H1-5, CLRN1, KLHL5, RNU6-251P, CFAP299, TINAG, RPL37, MIR181A1HG, PPP1R3C, LEKR1, NUDT6, RNU6-435P, TMEM156, AFG2A, MIR1245A, STARD13-IT1, NCOA7-AS1, RNA5SP109, KRT13, RNU6-1109P, INPP5F, GEM, PLK2, HSD17B2, LINC02161,
LDLR, ITPRID2, RN7SKP16, RNU7-88P, ERRFI1, RNA5SP222, MYL6B, LINC01412, H4C6, SGIP1, SCHLAP1, LINC01794, MIR2278, EXOSC9, H4C1, COL3A1, RNU6-1136P, RNU6-484P, FBN2, RN7SL726P, GORAB, LINC01827, PTPRD-AS1, MIR7705, RNU6-400P,
LOX, MYL12A, HERC3, HNRNPA1, MIR4768, CBX5, LINC00678, TEX12, LINC02915, MEST, PFKFB2, LINC01934, MIR3605, GGCX, VAMP8, ABCC5-AS1, VCAN-AS1, LINC01078, PDP1, NFE2L3, THRB, RNU6-1096P, CPEB4, STARD13-AS, RNU4-58P,
H3C1, BAX, C1orf116, THRB-AS1, CCDC190, FHIP1A, GALNT6, SLC39A10, RN7SKP206, RNA5SP365, ABCC5, LTBP2, H2BC6, CNGB3, LINC01619, NALCN, LINC01833, GPRC5D, IL18, CITED2, FHIP1A-DT, MRNIP, ZFAND5, SLC4A8, LINC00184,
BCO2, MIR920, LINC02454, LINC00974, XIRP2-AS1, LINC01067, RN7SKP228, AP1S3, ADGRL2, CXCL1, RNU6-10P, PAPPA, CCDC85B, RPPH1-3P, MIR1293, RN7SL846P, PBLD, HNRNPH3, RPL7, ST3GAL6-AS1, S100A10, RNU6-474P, MEIS2, CDH19, RNY1P2,
RGS1, H3C11, RN7SKP35, ST3GAL6, SIX3-AS1, SIX3, MYL12B, BTG1, PABPC1, OPRPN, CARD6, TBPL2, FIBP, ID3, MLIP, WNT5A, RNU6-692P, RN7SL329P, POLR2L, H2AC15, SNORA65, FLRT2, ME2, RNU6ATAC19P, PKM,
LINC01825, H2BC15, RN7SKP273, ITGBL1, TSPAN4, TCF7L2, MIR620, MIR619, RDH10, RNU6-524P, AKR1E2, RN7SKP37, MALT1, RNU1-93P, GLIS3-AS1, MIR378D2, CASC6, SNORD50B, YWHAZ, RERE, RAP2B, H4C13, RNU6-128P, CHIC2, CDKN2B,
MIR1288, GAPDH, MIR5188, LINC00639, DPYD, SKIC8, CRPPA, LPP, H1-1, LINC02053, ARHGEF12, EID3, WNT5A-AS1, LSMEM1, HKDC1, PHC2, UBC, LINC01911, KLHL38, RNU6-566P, FAM9B, SNHG5, LPP-AS2, LINC02382, MIR324,
RN7SL398P, SMR3B, H4C12, SLC25A26, ATP1B1, ITGB1, RNU7-55P, ZNF217, RNU6-1163P, LDHC, CAMK2G, TIPARP-AS1, LINC01204, ACP6, H4C7, SSR3, RPL12, ADAM9, SMARCC2, LRSAM1, LINC02096, TM2D2, GJD4, RNA5SP273, CAPZA2,
LINC01170, MIR6835, RNU6-61P, CLIP4, BCL9, RAX, CCL20, SMIM29, SH2D4A, LNX2, LINC02242, LINC01878, NCOA7, LYN, LINC02003, PPME1, C2CD3, POLR1D, PLOD2, PICALM, SLC2A12, CFLAR-AS1, RNU11-2P, TM4SF20, A3GALT2,
APH1B, LINC01592, TIPARP, LINC01362, DLG4, RNU6-433P, CCDC158, PRKD1, ALDH1A1, HMGA1, RNA5SP44, RN7SL392P, SMIM43, FBXO9, LINC02024, GALNT3, RN7SKP262, RNU7-19P, BBS10, LINC01132, SNORD96B, LINC01787, HNRNPDL, DDX3X, LINC02468,
ENOPH1, ATP2B1, CD151, ATP2B1-AS1, MIR1273H, SOX5-AS1, TRPC6, LRP1B, MBNL2, GAPT, ASMER1, LINC02380, NKIRAS1, TLCD5, GPAT3, SERP2, LINC02157, LINC01611, RNU7-87P, SMAD6, TGFB2, TMEM212, SMS, HTR2B, SNORD65C,
RN7SL174P, VCL, RPL37A, LINC02149, RNU5A-8P, TAF9B, RNU6-534P, FGF5, RN7SKP61, TNC, DVL2, SGMS2, MYL1, LARS1, PTHLH, TGFB2-AS1, PBX3, LINC01213, KCNRG, LINC02223, RNU1-133P, RN7SL269P, DCP2, TTC8, NRP1,
RAP1B, LUCAT1, LYPD1, CAPNS2, RNU6-116P, HTR3D, LINC01393, C1orf105, RNY1P14, CD55, ARHGAP10, ZC3H13, CPB2-AS1, IFT70A, LINC00499, ADGRA3, NFE2, NR2F1, NR1D2, ATXN1, EFEMP1, RN7SKP244, MIR4636, COPZ1, RN7SKP227,
FOXF2-DT, ACADVL, H3C7, RN7SL126P, ZNF609, WAC-AS1, RNU6-1023P, MB21D2, KLF6, GRAMD2A, SLC5A3, COLGALT2, ZNF326, WAC, RNU7-183P, JUN, RNU4-90P, RN7SL685P, IL22, RNU6-1093P, RNU6-809P, NR2F1-AS1, PLCXD2-AS1, HTRA4, RNU7-106P,
MRPS6, FOSL1, LINC01010, RN7SKP212, LINC01960, PAPSS2, H2BC9, MIR3142HG, LETM2, GSX2, PTX3, RN7SKP115, MGAT4B, MYPN, PPP3CA, JUN-DT, ZBTB18, HYCC1, EZR-AS1, SIK3, LINC01931, UTS2B, RNU6-822P, SNORA70G, STAM,
SCARB2, FAM47E, MIR4450, PLEKHG6, IL15, CTSW, RN7SL390P, CTAGE1, RN7SL547P, LINC01884, H2BC5, MACROD2-AS1, TMEM87B, UGT2B4, YOD1, STAM-DT, RNA5SP114, TAB2-AS1, COMMD8, CDKN2A, CPA4, MIR4785, MIR3128, SNAP25-AS1, SNORA59A,
PDCD1LG2, MS4A4A, LDHA, SQSTM1, EZR, RNA5SP237, SLC8A1, KLF5, PLCXD2, CDKN2B-AS1, MIR3175, LINC02360, MPP4, MLLT3, SRSF3, LINC02205, RN7SL261P, NKAIN2, LAYN, RNU6-418P, RN7SL570P, MIR569, RN7SKP272, RNU6-1331P, H4C11,
CDV3, CCDC50, LACTB, NFE2L2, SNORA1B, NTNG1, AGPS, VAV3, VAV3-AS1, RNU6-693P, FZD1, RNU6-476P, ZNF281, DLAT, MS4A6E, PPM1B, RNU6-42P, PRMT9, FAP, PNRC2, ITGA1, EBLN2, LRRFIP2, PELO, RBM27,
KRT36, MIR3142, CTSC, ANKRD7, RN7SKP133, RNU7-45P, NRIP1, RNU6-951P, RNU6-1324P, RN7SL761P, SLC16A12, PRRX1, PRRG4, POSTN, H3C8, GALK2, COPS2, GPCPD1, UBXN4, STPG4, SMAD2, SDR42E1, MIR548G, CACHD1, MARCHF10,
H1-4, CHD2, RNU6-270P, SYNCRIP, RTKN2, RN7SKP296, TTN, TMEM245, LANCL1-AS1, DAB1-AS1, RNA5SP276, ERP44, PHF23, RN7SL827P, RNU6-927P, RN7SL448P, MIR31HG, GPR87, RNA5SP234, INVS, RNU6-163P, QNG1, TLE3, COL11A1, RNU6-1233P,
MIR625, RN7SKP172, HM13-AS1, HM13, RNU6-384P, SLC2A2, SPTLC2, RNU4-92P, RNU6-567P, MIR7-1, RNU7-104P, MTUS1, RRS1-DT, RRS1, ADHFE1, TNFRSF1A, ZNF503, ZPLD1, CCDC148-AS1, LINC01500, PLD1, CCDC80, ACTG1, CDH18, CRACR2B,
ZNF503-AS2, H2BC10, RNA5SP450, ID1, EVA1A, ELOVL2, KPNA1, ANXA10, CD44, ECT2, SMR3A, TAB2, LINC00492, RNU4ATAC9P, LINC00536, RNU6-477P, MIR3686, CC2D2A, RNU7-196P, ELOVL2-AS1, IL26, GPC6-AS1, PPARG, RNF145, CDKN2AIP,
CASC17, PALS1, MMP13, LINC02209, RASSF6, LINC00491, RN7SL75P, SLC22A13, LAMB1, FGF18, USP38, RN7SL35P, LINC01356, SFR1, MIR548P, LINC00382, RNU6-412P, SCRG1, RNU7-102P, BZW1, PALMD, RNU6-893P, RNA5SP165, TEX36, CAST,
ADGRF1, RND3, TTC28, RNA5SP303, CPA2, UACA, GUCY1A2, SLMAP, PRSS23, CTNNAL1, MIR3193, RNU6-880P, CDKL1, ATL1, DNAI7, RNU6-574P, ETFRF1, RN7SL391P, RAE1, LINC01920, NSD3, CAVIN2, RNU6-95P, SEMA6A-AS1, DIRC1,
TSEN15, MIR8062, RIMS2, MFSD1, IL13RA2, CAMK2D, KTN1, LINC02067, RNU6-606P, MANCR, SLC16A1-AS1, NUDT9, LINC00616, LINC02093, RNA5SP219, NEBL, KRT80, MIR3925, LINC01830, RN7SL440P, TLE4, KYAT3, COL21A1, RBMXL1, RN7SL148P,
VXN, RN7SKP111, MIR4280, NEBL-AS1, LURAP1L-AS1, SCYL3, GABARAP, MIR6076, NADK2-AS1, RARRES1, LINC02530, VPS37A, RNU6-411P, SRSF10, LINC00692, RNU6-238P, IPO4, RNU6-169P, RNU7-151P, PTGER2, SLC16A1, NADK2, SLIT2-IT1, RNU6-373P, CILK1,
COMETT, MIR4307HG, NAT10, SNX14, MIR4499, CNOT7, RABGGTB, LRRC17, LINC00563, LINC02261, TUSC3, CALM2, SFPQ, GSTCD, PALM2AKAP2, TTC39C, DUSP10, EFEMP2, LINC02310, MIR4293, RNU4-2, RN7SKP258, RNA5SP241, RNU6-263P, RNA5SP118,
SNORD45C, RNU4-1, RNU6-1092P, MIR4789, EIF3J, LINC01591, CRYGC, BTC, SPO11, CCDC169-SOHLH2, CCDC169, CFI, EIF3J-DT, RNU6-129P, MT2A, MAP4K3, MIR3129, SRI, CSN3, FAM186A, SNORD45A, ARL5B, CASP10, MIR6886, CP,
PCF11-AS1, LINC02174, NSUN6, RN7SKP277, TMEM212-IT1, STK39, ARHGEF28, RN7SL629P, MIR942, RNU6-1082P, EXOC6, TMSB4X, KTN1-AS1, TLR4, RNU6-844P, RNU6-150P, SNORD45B, TRIO, LINC01695, MIR3668, MIR3159, GNAT3, MIR605, IER5L, RNU1-96P,
PKIA-AS1, DKK2, TSPAN5, RNU6-958P, CCL2, TOX, MITF, SNORA24, MIR155, RN7SKP10, MCL1, RNU6ATAC13P, KRTAP21-3, AADAT, ZNF804A, MIR4460, IFFO1, MIR1248, SNORA81, SNORA63, SNORA4, ADAMTSL4-AS1, RNA5SP328, MIR190A, SNORA66,
FSCN2, MTRNR2L3, CDH17, SNHG8, LDHAL6B, LINC00474, MIR759, ART4, CCN1, EEF1E1-BLOC1S5, MIR3613, GYS1, LINC02302, MATN3, EEF1E1, TRA2B, AP1S2, DDAH1, STK31, SNORD2, LARP4, TRAPPC4, TRHDE-AS1, G2E3, TBC1D9,
TM4SF4, THRB-IT1, P3H2-AS1, RUVBL2, RN7SL178P, RNU6-494P, RN7SKP192, RNU1-11P, BCAT1, LINC01781, ZNF814, REPS1, RNU6-664P, RNU6-507P, TMCO2, CLDN11, MIR3692, RHOBTB3, TM9SF1, RPS25, ATF4, LINC01447, LINC00402, CLCA2, TGFBI,
MIR133A1HG, MIR1-2, ADRM1, RNU6-290P, CARD18, GUCA1C, RN7SL820P, TRIM13, PTBP3, RNU6-469P, ATP13A5, ARHGDIA, HSPA5, LINC01866, SOS2, P3H2, RNU6-626P, RNU6-301P, MIR4711, LINC01483, MEGF9, RN7SKP46, GAPLINC, OR10V1, KLF7-IT1,
BLOC1S5, RNA5SP345, RNA5SP235, SMIM20, LINC00310, ARL4C, BLOC1S5-TXNDC5, PARP16, RNU5B-1, LINC00687, LINC02334, MIR133A1, RNU5A-1, EPG5, GNE, RNU6-715P, NREP, RN7SKP208, TCN1, RNU4-49P, LGI1, WWTR1-IT1, LINC01028, LINC00358, SPATA16,
TNS3, AREG, HPS3, FYN, ERVH-1, RNU5F-1, EIF4A2, CABCOCO1, LINC00640, MIR629, LINC01438, TRABD2A, TMSB10, RNU5D-1, RNU6-1050P, ZNF462, SSH1, DCBLD1, RASAL2, PM20D2, RNU4-53P, RN7SKP236, ATP10D, RNU6-971P, LINC01364,
SLC39A12, LINC00173, RNU6-601P, LINC01034, SH3RF2, RASAL2-AS1, CWC22, RN7SKP110, ANGPT2, RNU7-9P, CHSY1, DDX5, RNA5SP370, CASC22, RNA5SP196, PIK3C2A, LRIG3, OSBPL9, MRO, NFIL3, NUCB2, C18orf32, MIR1539, CRTAP, SCARNA20,
MIR4660, HAUS6, HOATZ, ZMYND11, SNORA74A, MIR1469, RASGRF2-AS1, ZNF587, APBB1IP, RNU6-871P, SLC9A7, NGF, LINC02450, GPRIN3, PRKCI, RASGRF2, RN7SKP219, LINC00676, LINC01470, LINC01104, RNU6-608P, ANXA5, ACVR1B, MAPK1, IL38,
RNU4-80P, RN7SL792P, LINC01932, ARL4A, LINC01776, ZNF365, LAPTM4A, NECTIN3-AS1, NECTIN3, RN7SKP241, FOXQ1, RNY3P2, MSH4, A1CF, BIRC2, LINC02098, LINC02547, EVI2A, SNORD21, SEL1L3, WWC2-AS1, PRKG2, ELFN2, CRYGD, MIR4643,
LINC01612, ETV1, LRRN3, MIR1202, KBTBD8, SOD1, KCNK2, ABCC4, SPDL1, CRIM1, TFEC, UBE2J1, LINC01111, MIR4325, AKAP7, WDPCP, MSANTD2, RNU1-138P, TES, PON1, DENND1B, CRHBP, RNU7-190P, RNU6-1200P, MIR4470,
CEP95, SNORD96A, P4HB, DAO, NDFIP2-AS1, MYOF, SNORD58C, SNORD56B, RNU6-253P, LINC01628, LNX1-AS1, RIPK2, PNPLA2, RN7SL237P, NDFIP2, RPL3, SNORD43, ASPH, COL17A1, VPS37B, POLR2M, EDRF1, LINC01567, PSD3, RNU6-653P,
RPGRIP1, SLC60A2, RNU6-123P, PNN, LINC02404, KIF13A, LINC02191, NEXN-AS1, IFIT2, MIR532, ERI1, LINC00862, NEXN, RN7SL184P, LINC01109, PLEKHM3, C22orf46P, MIR8052, ARHGAP22-IT1, RN7SL25P, THOC7, THOC7-AS1, RIDA, POP1, MIR34C,
RNU6-41P, GPR171, LINC01058, SRGAP3, LINC01546, DHRS9, MARCKS, AP3M1, LINC01895, NABP1, RHAG, PRKAA1, CYTH3, THUMPD3, MIR188, ATP1A1, FSIP2-AS1, RNU6-148P, FAM110B, ZNF79, KCNJ16, FRY, CCDC33, ADK, RNA5SP215,
OTX2, RN7SL474P, COL5A2, SMURF2, IFIT5, RNU6-1129P, TMX4, LIPA, EIF2AK3, TENM3-AS2, BNC2-AS1, ABHD2, RN7SL600P, RHOJ, MIR4738, RNU2-72P, SNORA74D, LYPLAL1-DT, CLDN20, ANKRD42, LINC00583

Transcription factor: LHX2 (LIM homeobox 2)
